microRNA set: Ttc3
Species: Mus musculus
Database: miEAA, miRTarBase mature

microRNAs (7):
mmu-miR-149-5p, mmu-miR-15a-5p, mmu-miR-181a-5p, mmu-miR-19b-3p, mmu-miR-24-3p, mmu-miR-324-3p, mmu-miR-758-3p
